Gene list: ruffle membrane
Species: Homo sapiens
Database: Harmonizome dataset GO Cellular Component Annotations 2015
Description: The portion of the plasma membrane surrounding a ruffle. (Gene Ontology, GO_0032587)
Link: http://amigo.geneontology.org/amigo/term/GO:0032587
Set type: cellular component

Genes (75):
- ABCA7 (ATP binding cassette subfamily A member 7)
- ADAM17 (ADAM metallopeptidase domain 17)
- ADGRE2 (adhesion G protein-coupled receptor E2)
- AIF1 (allograft inflammatory factor 1)
- AIF1L (allograft inflammatory factor 1 like)
- AKT2 (AKT serine/threonine kinase 2)
- APC (APC regulator of Wnt signaling pathway)
- ARF4 (ARF GTPase 4)
- ARHGEF2 (Rho/Rac guanine nucleotide exchange factor 2)
- BMX (BMX non-receptor tyrosine kinase)
- C2CD5 (C2 calcium dependent domain containing 5)
- CDC37 (cell division cycle 37, HSP90 cochaperone)
- CDKL5 (cyclin dependent kinase like 5)
- CFL1 (cofilin 1)
- CIB1 (calcium and integrin binding 1)
- CLASP2 (cytoplasmic linker associated protein 2)
- DIAPH1 (diaphanous related formin 1)
- DLC1 (DLC1 Rho GTPase activating protein)
- EEF1A1 (eukaryotic translation elongation factor 1 alpha 1)
- EPB41L5 (erythrocyte membrane protein band 4.1 like 5)
- EPHA2 (EPH receptor A2)
- EPS8 (EGFR pathway substrate 8, signaling adaptor)
- EPS8L1 (EPS8 signaling adaptor L1)
- EPS8L2 (EPS8 signaling adaptor L2)
- EZR (ezrin)
- FAP (fibroblast activation protein alpha)
- FERMT1 (FERM domain containing kindlin 1)
- FGD2 (FYVE, RhoGEF and PH domain containing 2)
- FGD5 (FYVE, RhoGEF and PH domain containing 5)
- FGR (FGR proto-oncogene, Src family tyrosine kinase)
- IFIT5 (interferon induced protein with tetratricopeptide repeats 5)
- INPP5K (inositol polyphosphate-5-phosphatase K)
- ITGA5 (integrin subunit alpha 5)
- ITGAV (integrin subunit alpha V)
- ITGB1 (integrin subunit beta 1)
- ITGB3 (integrin subunit beta 3)
- KANK1 (KN motif and ankyrin repeat domains 1)
- LCP1 (lymphocyte cytosolic protein 1)
- MACF1 (microtubule actin crosslinking factor 1)
- MYO6 (myosin VI)
- NF2 (NF2, moesin-ezrin-radixin like (MERLIN) tumor suppressor)
- NME1 (NME/NM23 nucleoside diphosphate kinase 1)
- PACSIN1 (protein kinase C and casein kinase substrate in neurons 1)
- PACSIN2 (protein kinase C and casein kinase substrate in neurons 2)
- PAK1 (p21 (RAC1) activated kinase 1)
- PDE4A (phosphodiesterase 4A)
- PDE9A (phosphodiesterase 9A)
- PDPN (podoplanin)
- PDXP (pyridoxal phosphatase)
- PIP5K1A (phosphatidylinositol-4-phosphate 5-kinase type 1 alpha)
- PIP5K1C (phosphatidylinositol-4-phosphate 5-kinase type 1 gamma)
- PLA2G4F (phospholipase A2 group IVF)
- PLEK (pleckstrin)
- PLEKHA1 (pleckstrin homology domain containing A1)
- PPP1R9B (protein phosphatase 1 regulatory subunit 9B)
- PTPRJ (protein tyrosine phosphatase receptor type J)
- RAB34 (RAB34, member RAS oncogene family)
- RAC1 (Rac family small GTPase 1)
- RASGRP2 (RAS guanyl releasing protein 2)
- RIGI (RNA sensor RIG-I)
- RPS3 (ribosomal protein S3)
- SH3YL1 (SH3 and SYLF domain containing 1)
- SNTG1 (syntrophin gamma 1)
- SPATA13 (spermatogenesis associated 13)
- SPRY2 (sprouty RTK signaling antagonist 2)
- SPRY4 (sprouty RTK signaling antagonist 4)
- SRC (SRC proto-oncogene, non-receptor tyrosine kinase)
- TESC (tescalcin)
- THEM4 (thioesterase superfamily member 4)
- TIRAP (TIR domain containing adaptor protein)
- TLN1 (talin 1)
- TPM1 (tropomyosin 1)
- TRPV4 (transient receptor potential cation channel subfamily V member 4)
- TWF1 (twinfilin actin binding protein 1)
- WWC1 (WW and C2 domain containing 1)
